GO term: response to nickel cation
Species: Candida parapsilosis CDC317
Database: Gene Ontology annotations
Description: Any process that results in a change in state or activity of a cell or an organism (in terms of movement, secretion, enzyme production, gene expression, etc.) as a result of a nickel cation stimulus.
Identifier: GO:0010045
Synonyms: response to nickel
Parent terms: is a response to metal ion
Aspect: biological process
Evidence codes: IEA electronic annotation

Genes annotated directly (1):
- HIS5 (histidinol-phosphate transaminase): acts upstream of or within, IEA
